Organism: Homo sapiens
Source: Harmonizome dataset CCLE Cell Line Proteomics
Set type: cell line
Association: gene-cell line associations by differential expression of genes across cell lines
Measurement: protein expression by mass spectrometry

Genes (337):
SLFN5, SOS1, MOSPD1, DNAH5, POP5, MMACHC, PDPK1, NID1, NCKAP5L, CEP290, DYNC1I2, C2orf76, ERGIC3, KCTD20, HS2ST1, SPIN4, NTPCR, TOR3A, MX1, UEVLD, S100A2, AKR7A3, ENO2, AKNA, ZNF845,
EVI5L, DLG1, DHFR2, SPRED2, MOB2, SLC25A29, SDK1, RING1, SEC23IP, TAF12, IGSF3, IDH3A, SLCO3A1, UHRF2, JMJD8, MYH9, STIM2, SPRR1B, LONP1, EPHB2, HIP1, DCAKD, CDC16, CCDC9B, MRPS16,
IPO8, UROD, TMEM11, CFL1, LSM2, USP51, TAF1C, NDEL1, DEK, ARHGAP42, INO80E, FOXP4, CARS2, UBE2E2, CCT5, TRAPPC4, WDR18, HEATR5A, EIF3C, UFD1, NUDT6, EIF4EBP1, FDXR, TSEN2, SNCG,
PTPMT1, UBASH3A, OTULIN, JMJD1C, HEATR6, TRMT1, API5, PPM1G, ELP4, SPTBN1, AKAP8, ASPH, INTS11, NDUFC1, RELCH, GGNBP2, UBE2L6, NOP2, FBXO4, RASA1, ERAP2, KRT23, RNF2, AKIRIN2, CNTNAP1,
OXNAD1, RDX, MED23, SH2D2A, ETFA, VPS26B, ZNF48, ITPR3, SCN11A, NDUFB8, CC2D1A, CCDC91, MRPS24, NDFIP1, EEFSEC, CRACR2A, HYOU1, HELZ, MGME1, MYO9B, CIZ1, SEPHS1, ZBTB1, EHD3, HOXB9,
SCP2, LDLRAP1, XPR1, ATF6B, SNX15, SNAPIN, NCAM1, EPC1, KLC1, LZTS2, NXF1, SH3D19, HELZ2, ATG3, WBP11, KCTD21, FRG1, C1S, RFC3, NR2C1, PRAF2, EDEM2, SNRPA1, SUN1, ABCE1,
AASDHPPT, LRRFIP1, ZBTB38, OBSL1, SDCBP, MARCHF5, ACSS1, CEP295, HUWE1, KANK1, SECISBP2L, TSN, COPG2, NOP53, AP5S1, EIPR1, MAPT, CDKAL1, LRPPRC, ERP29, COPB1, BAIAP2, ISY1, MED22, SMARCC2,
LRRC42, MBTPS2, MAPK13, KRT13, PREP, SLC2A3, FANCA, SF3B3, ZFYVE16, GTF2A2, EEA1, MAGEB2, ZBTB21, APLP2, ANPEP, SMG6, PEX13, SLC25A5, ASH2L, ATXN2L, HLA-A, RPL13A, CRADD, RBM34, PALM2AKAP2,
LRPAP1, L3MBTL2, BCL11B, C1RL, SIRPA, KIF1A, NANS, DLST, TRMU, PPP2R1A, COP1, KMT2C, MLKL, TNFRSF10B, WIZ, DENND2B, ZMAT3, NAA15, N4BP2L2, DTX2, CYP2S1, LRP1, SIPA1L2, RPP30, SQOR,
BTAF1, TP53BP1, DUT, HEG1, STT3B, DIABLO, COX7A2, TINF2, H1-2, ARSL, COMTD1, TRIM72, GTF2H1, RHOB, UTP3, PSEN2, RHOA, DOCK11, NDUFA8, CTNND1, SHOC2, NAPRT, PPP1R1B, DSC2, GNB1L,
MAPK3, ACOT4, HSD17B4, ANAPC7, ARPC3, CDR2L, GNA11, SMCHD1, NOSTRIN, ELP1, UBE2K, ATP2B1, PPP6C, PRKAR1A, TUBGCP5, UQCRFS1, DHRS1, ITPKA, TFIP11, MEGF8, RAB21, MAPRE1, ARID4A, SRSF10, SNAP91,
KPNA6, RPL22L1, HLA-B, MOB4, EIF4G2, SKA3, ZEB1, TCF12, CDCA7, MREG, BMS1, FERRY3, ANK3, PEAK1, TMEM259, NRAS, EPM2AIP1, CCDC175, PLEKHA1, GTF3C1, ALG14, MICOS13, LRP6, UBE4B, KIF23,
ARMC10, USP16, CNST, WDR1, LAMC2, ARHGEF28, BOLA3, NUDCD3, COL7A1, RTL8A, NFRKB, LRRC59, RIPK2, FAR1, ACO2, IDH3B, PEBP1, PEX5, EEF1G, CUEDC1, PCK2, ATG12, RNPEP, RAC2, PGM5,
NFE2L1, VAV2, PLEKHA3, MFSD11, CCDC92, MIOS, RAD50, TNFRSF21, NUP98, AMIGO2, NOTCH2, DHX8

Set: NCIH2126_LUNG
Lung Adenocarcinoma cell line (Cancer Cell Line Encyclopedia)
Link: https://depmap.org/portal/cell_line/NCIH2126_LUNG
